Gene list: GOCC_EUKARYOTIC_48S_PREINITIATION_COMPLEX
Species: Mus musculus
Database: MSigDB 2026.2.Mm, GO cellular component
Description: eukaryotic 48S preinitiation complex
Exact source: GO:0033290

Members (17):
Eif3l, Eif1ax, Eif3f, Eif3b, Eif2s1, Eif3j1, Eif3i, Eif3k, Eif3e, Eif3c, Eif3j2, Eif3a, Eif1, Eif3d, Eif3h, Eif3m, Eif3g
